GO term: voltage-gated monoatomic ion channel activity involved in regulation of postsynaptic membrane potential
Species: Xenopus tropicalis
Database: Gene Ontology annotations
Description: Any voltage-gated ion channel activity that is involved in regulation of postsynaptic membrane potential.
Identifier: GO:1905030
Synonyms: voltage gated ion channel activity involved in regulation of post-synaptic membrane potential; voltage gated ion channel activity involved in regulation of postsynaptic membrane potential; voltage-dependent ion channel activity involved in regulation of post-synaptic membrane potential; voltage-dependent ion channel activity involved in regulation of postsynaptic membrane potential; voltage-gated ion channel activity involved in regulation of post-synaptic membrane potential
Parent terms: is a voltage-gated monoatomic ion channel activity
Aspect: molecular function
Evidence codes: IBA biological aspect of ancestor

Genes annotated directly (1):
- kcnd2 (potassium channel, voltage gated Shal related subfamily D, member 2): enables, IBA
